cranial nerve
Homo sapiens, Harmonizome dataset TISSUES Text-mining Tissue Protein Expression Evidence Scores

Any of several nerves that arise in pairs from the brainstem and reach the periphery through openings in the skull. There are 12 such pairs in mammals, birds, and reptiles and usually 10 pairs in amphibians and fish. (BRENDA Tissue and Enzyme Source Ontology, BTO_0001104)

Set type: tissue
Association: protein-tissue associations from automated text-mining of biomedical literature
Measurement: association by text-mining

Genes (963):
TAC1, CALCA, CCK, GAST, TRPV1, FOS, NPS, PPY, NPY, HTR3A, INS, NF2, CHAT, TRPA1, TH, GHRL, SST, BCS1L, CCKAR, TRH, PYY, GAL, KNG1, NGF, P2RX3,
GRP, TACR1, ACHE, GCG, VIP, FAT1, NTS, LEP, SARS1, FBXO17, CRLF1, MLN, CRH, RARS1, DBH, CALB1, BDNF, TRPM8, P2RX2, POMC, CHRNA4, MARCHF7, HTR1F, CCNA2, OPRM1,
NTF3, GDNF, PDYN, SLC17A6, HTR1A, CCKBR, SLC18A3, PVALB, CALB2, AGAP2, TRPC7, CNR1, ADCYAP1, PNMT, BCHE, GHSR, REN, POU4F1, HCRT, NGFR, IL1B, TACR2, PHGDH, ACE, NPPA,
NTF4, B4GALNT2, GYPC, NF1, HOXB1, SEMA3A, PNOC, TACR3, AVP, GFAP, GAD2, JMJD6, GNRH1, MME, IFT122, PENK, PHOX2A, B3GAT1, MC4R, DECR1, SDHC, RAMP1, CANX, PAX3, GLP1R,
EIF2AK3, KIF21A, SLC17A7, GABBR1, TNF, SOX10, SDHD, CARTPT, PRNP, LEPR, ANK1, HDC, REXO2, NRTN, GIP, CGA, IAPP, SDHB, GNAT3, SCN10A, OPRL1, IGLL5, GAP43, CACNA1A, TRPV2,
ENO2, SYP, GRIA1, CHD7, PSENEN, ALB, MPZ, NPY2R, CHRM2, KCNJ3, KCNK18, NCAM1, CNTF, RET, NRP2, AKAP10, GRM1, IL6, ARTN, AMY2A, TPH1, DNAH8, GLB1, HCRTR1, CALCRL,
HRH2, PGLS, GRM5, IARS1, GRIA4, SLC6A19, P2RX1, NPR1, ISL1, DRGX, AIF1, PODXL2, HRH1, GUCY2C, SH3TC2, EDNRB, NT5C1A, GAD1, NOTCH1, HCN2, PITX1, MNX1, HOXA2, SCN11A, UCN,
NTN1, BBS2, GRIN2B, TECTA, PMPCA, NRP1, CBS, CRP, TLX3, MBP, TRPV4, KCNK4, CSPG5, NEUROG1, HOXA3, ATF3, SCN5A, SLC52A3, SLC16A7, ATP12A, AGRP, N4BP3, ATP4A, POU4F2, CFAP100,
SPAG11A, TRIP12, HTR1B, SEMA3F, NUMB, GJD2, HCN1, KCNJ5, EDN3, DDC, KCNG4, ADORA1, HOXA1, NT5C2, ESR1, PTK7, ADRA2B, ACKR1, ASIC3, SPAG11B, GPHN, ASIC2, KCNK9, HTR1D, GRIK1,
OXT, MLNR, LINGO3, HCN3, MECP2, RIMS3, GRIN2D, ADCY2, ETV3, SCN3A, P2RX4, FOXD3, FFAR1, DNAJC28, HMOX2, F2RL1, GDF5, SIX1, SNAP25, RBFOX3, SCG2, NPFF, ELAVL3, ALLC, BNIPL,
CLEC2B, GALR1, DRD2, MPO, PRB3, OXTR, CD4, STAT3, USPL1, SCN8A, PKD1L3, DHX29, GLS, CNOT2, IGF1, CA4, LMLN, GRIN2A, SOST, AKR1B1, CNTN2, CDH2, CRHR1, INA, PGRMC1,
HCN4, FGF8, SDF4, PYGB, PYGL, MAX, MGAM, ASCL1, ABCC8, CLEC3A, PYGM, GABRA6, CASP3, PANX1, WDFY2, LBR, ABCE1, ROBO2, SIX4, TNFRSF1B, LDB1, NPPC, ATP6V0C, GJA1, P2RX7,
SCTR, CHRM3, CST7, ASIC1, CNST, SOD2, DLAT, CLEC10A, HOXB5, SLC17A5, MC3R, RICTOR, SLC6A4, GLS2, HSPB8, JUN, ADM, GRM8, KCNQ1, ANOS1, APBB1, KCNK2, GRIN2C, MCHR1, STRN,
KCNC4, CFD, CHGA, TRPM5, TACSTD2, CALM2, CALM3, CALM1, GRM4, PMP22, NR1H4, EYA2, SRPX2, CHN1, HMGB1, BLOC1S6, TTR, ACP3, MEGF8, FFAR4, FOXN3, HRH3, KCNJ12, PLXNA4, LYPD6,
NRCAM, CSN1S1, DST, ALPG, ALPL, ALPP, CXCL17, TRPM3, NUCB2, CAMK2A, CACNA1B, EDA, TCTN2, GCK, PKD2L1, UFL1, RPIA, GRIN1, SNCA, ATXN3, SIM1, TXLNA, AQP4, KIF14, TNC,
AQP1, PLEKHG4, SYN1, KCNJ11, CTSC, MBD1, TRPV3, CA13, CIRSR, SSTR2, EPHB3, DES, CLCN7, AMY1B, AMY1C, AMY1A, EPHA7, GLUL, NOS3, SERPINE2, PTP4A2, GRIN3A, CA2, EPHA4, CREB1,
TRBC1, CDH4, EDNRA, NXN, FN1, SHH, SCG5, NCOA1, OCLN, FGF2, NPFFR2, PEX19, PRR15, NES, TRANK1, FOXR1, TLX1, MAG, NPB, GFRA1, DCX, ZNHIT2, PTGER4, UCN2, NPTXR,
MSTO1, EYA1, NEO1, HVCN1, PLCB2, HOXB3, TRIM37, MAP1B, PTN, ROBO3, KCNMA1, GPR119, PCLAF, APOA4, PTGS2, ADA, GNG3, MCM8, JTB, SPTA1, NOS1, KLK8, SLC5A4, DARS2, PPARA,
NHLH2, TMCC1, H2BC21, SLC25A16, SMARCB1, LINGO2, PTGDS, EDN1, PPP1R14C, PTH, FOXJ3, GPER1, AKT1, ASMTL, GHRH, MRGPRD, LMX1B, ZMYND19, SEMA7A, F9, WDR1, GRIN3B, ANO8, HAND2, NPSR1,
KCNC1, RXRG, KCNJ10, IGLV1-51, GRM7, UCP2, POU4F3, PAX2, GJB6, PLXNA3, SRRM1, POU3F4, PTCH1, TCIRG1, FOXN2, KCNN3, PRL, CAMP, EPHA5, SLC18A2, ADAD1, VIPR1, GSN, PRLH, OSMR,
EGR2, MAOA, GALP, CBR4, INSRR, LRRC25, FEV, NTSR1, TNNT1, SNAP23, CD79A, DCANP1, LTF, PRTN3, ANKH, EDN2, PIDD1, PCNA, ADRA2C, SPSB1, TRPC5, MAP2, ELOB, GRM2, PRUNE2,
TRPM7, EPX, ADRB1, PKDCC, ERBB4, NR3C1, KLK15, NEUROD1, TNFRSF1A, BAX, SKAP2, LRCH4, NOTCH3, OXR1, SIX5, POMP, AKAP5, CDK5, NLE1, USO1, ONECUT3, PHACTR3, FOXRED1, LGALS1, CLASP1,
CDH8, PTH2R, TJP1, KCNJ4, MOB4, AGT, MDGA2, FTL, TSKU, RGS4, SCRG1, EPHA3, GLRA2, DLX1, NPPB, ARL6IP1, DLX3, SOCS3, ITGAM, SLC2A2, GPC3, FOSB, SDHAF2, PTPRZ1, SCN7A,
CDKL2, IRF6, SRL, APP, SNX9, GBX2, SPAG1, KLK9, SULT4A1, SMUG1, DUSP3, LRP5, PSMC3, GGN, CCL26, LPXN, TMTC1, TNR, SLC7A4, NLRP1, FGF9, BLK, ARL6IP5, KCNQ5, FRMD7,
CTBP2, VAMP2, ANO3, ESR2, PCDH9, NPDC1, PTH2, BCO1, NPR3, SEMG1, EIF4G2, FRS2, DYNC1H1, ANXA3, SOCS2, IGSF6, ADCY10, TGM5, IL1R1, RIDA, DBNL, PKDREJ, DPYSL2, CYBB, KRT33A,
SALL1, PTPRG, ADSL, STMN2, ELL, TRPC4, KCNQ2, SALL3, IGSF8, LTA4H, ARF4, SPRR2A, DPYSL4, TNFRSF19, TRA2B, PTPN3, HYLS1, TXLNG, ADAM21, SETD1A, KCNA4, PCDH11Y, USH1G, PCDH11X, DBX1,
PHIP, ARHGEF12, BMP3, PIK3R3, GRIK4, DYNLT4, CTH, PSMB4, IFITM2, EFNA1, NUP62, SLC1A1, MTCH2, EFEMP1, EPO, LGALS4, NAA50, GREM2, TARDBP, GPANK1, NMT1, CFP, FGF5, MYOC, KRT84,
BCAN, COL6A1, HOXD4, DYRK1A, TAS1R1, ECE2, SHC3, CRMP1, TBCE, AK3, FKBP4, ATOH1, MYOD1, TXNL4B, NCBP1, ISL2, EPHA2, ACP2, HOXD8, NKX2-2, UBE2K, RTN3, DDX24, SYNPR, PIK3R2,
NEU4, ANO6, ITGA2, KIRREL3, NCF4, GLA, HRK, SMAD9, NSF, FGFR1, SHC1, KRT83, THRA, C5, DBI, DPYSL5, NOCT, FIG4, QPRT, HOXC4, LAMB2, GNRH2, SHC2, HOMER2, B4GALNT1,
MC5R, GALR2, DARS1, NRG2, H4C1, H4C5, H4C4, H4C6, H4C12, H4C11, H4C8, H4C2, H4C3, H4C9, H4C14, H4C15, H4C16, H4C13, MAP6, ST8SIA2, MYCN, LCMT2, OPCML, NAIP, NACA3P,
NRG1, HSPA9, NDUFB11, REG3A, IGF2R, RCVRN, PDE8A, NPFFR1, CNTNAP2, LAMA2, FGF10, CNGA3, FKTN, APOE, HSF1, YWHAQ, BNIP2, PDSS1, AMHR2, DVL3, PDE11A, CNP, SCN1B, MST1, NTN3,
MAP4, CUX1, NOTCH4, WNT7B, SH3GL2, PAX6, TBX20, TNS1, ADAMTS1, IGSF9, OPA1, KRT13, KIRREL1, IMPDH1, PROKR2, NACA, ERBB3, APOLD1, ELSPBP1, CLEC4A, OFD1, ARF1, CRX, TXNRD1, KLF6,
NLN, BMP4, TRMT1, RAB24, TOE1, VCAN, ONECUT1, IMMT, MRGPRX1, AK2, SLC17A8, ECI1, TMEM51, KDM1A, FUT1, MC2R, FABP7, SRGN, HOXB8, CBL, RCOR1, CALCB, MAOB, DPYSL3, NTM,
SCGN, BSN, DNAH12, DNAH14, ETS2, KCNAB3, EFNA2, MYOG, SYT5, KLK2, PRKN, CNTN1, PLXNA1, RUNX3, HOXB2, PDE9A, ENTPD2, PJA1, DVL2, STAB2, RGMB, MDGA1, ZIC5, ALDH1L1, PSPN,
PELO, RRM1, RYR1, RUNX1, GJB1, RPGRIP1L, NOL3, TRAF2, GNG2, KCNA5, IFNAR2, STRN4, ONECUT2, EPN1, HSFX2, HSFX1, BMP7, EMX1, PROS1, DNAH5, TRPC1, TXN, CNTN6, KCTD15, NAA10,
AMD1, SALL4, PRKCB, APLP2, HAVCR2, SPRY1, ADAM2, NECTIN1, STAU2, FZD7, OSM, CST4, FXYD6, SLC38A1, CD59, SPG21, CXCL2, MT1B, CES1, LTK, REXO1L1P, NPBWR1, MRGPRX2, NTRK3, HSPG2,
AEN, NTRK1, GLP2R, BMPR1A, PIGY, KCNT1, MCF2, NFKBIZ, SLC29A2, VIM, ALG10, AVPR1A, ZHX2, PIR, FGF7, PRKAR1A, VGF, LHX2, GRIK3, AK1, ECE1, KCNK3, CRABP1, CXCL10, DPP7,
NENF, DNAH9, CCR2, BCL2L11, DPP4, MED15, RORA, TYK2, KCNA6, EYA4, TAC3, ARF3, NPW, TRPC3, GAS7, SLC38A2, CA3, RESP18, THBD, NPAT, ALDH5A1, NTRK2, ARSA, CA14, TMX1,
PDE10A, TNNT2, KCNQ4, SNCG, GALC, NAV2, GALR3, FRMD3, AKT2, GFRA3, LMAN1, XPNPEP1, PLA2G3
